Increased calcium level in kidney
Homo sapiens, Enrichr library DisGeNET

Set type: genes associated with a disease
Resource: https://www.disgenet.org

Genes (36):
CDC73 VPS33B KCNQ1 GNA11 CLCN5 FAH CYP24A1 ALPL PEX3 IGF2 PTH1R KCNJ1 VIPAS39 FAM20A H19-ICR HNF4A CLDN16 HOGA1 H19 SBDS MYO5B PIGT MEN1 GCM2 SLC12A1
KCNQ1OT1 CDKN1C SLC4A1 CLDN19 COL4A3 NSD1 ATP6V0A4 AGXT GRHPR STX3 CASR
